# Centrosome maturation

Organism: Rattus norvegicus
Source: Reactome, Enrichment Map gene sets
Note: members projected from human orthologs

Genes (76):
Cep41, Cdk5rap2, Tubg2, Haus4, Nme7, Cep63, Cpap, Ofd1, Dctn1, Haus1, Ywhae, Cep152, Alms1, Cep164, Tubgcp2, Ninl, Dync1i2, Haus7, Akap9, Tuba1a, Cep192, Tubg1, Ccp110, Ssna1, Tubgcp6,
Cep290, Tubgcp4, Haus6, Plk1, Prkar2b, Cep135, Hsp90aa1, Sfi1, Cep72, Odf2, Tubb4a, Csnk1e, Mzt2, Tuba4a, Tubgcp5, Nde1, Dctn2, Nek2l1, Cep57, Cep70, Cep43, Sdccag8, Cdk11b, Dctn3l1, Csnk1d,
Cep76, Mapre1, Cdk1, Tubb5, Actr1a, Ppp2r1a, Haus8, Cetn2, Pafah1b1, Tubb4b, Mzt1, Cep78, Prkaca, Nedd1, Ywhag, Ckap5, Tubgcp3, Plk4, Pcm1, Cep131, Dynll1, Clasp1, Haus5, Dync1h1, Pcnt,
Cep250

Identifier: R-RNO-380287.1
